Compound: diclofenac
Species: Homo sapiens
Database: DSigDB
Evidence: ChEMBL activity

Targets (6):
- CYP3A4 (cytochrome P450 family 3 subfamily A member 4)
- ALB (albumin)
- CYP1A2 (cytochrome P450 family 1 subfamily A member 2)
- CYP2C9 (cytochrome P450 family 2 subfamily C member 9)
- CYP2D6 (cytochrome P450 family 2 subfamily D member 6 (gene/pseudogene))
- CYP2C19 (cytochrome P450 family 2 subfamily C member 19)
